Organism: Candida tropicalis MYA-3404
Source: Gene Ontology annotations
Aspect: cellular component
Evidence codes: IEA electronic annotation

Genes annotated directly: part of, IEA (4):
CTRG_00701, CTRG_02042, ORC1, ORC4

Further genes annotated to more specific terms (2):
CTRG_04401, ORC3

GO term: origin recognition complex
A multisubunit complex that is located at the replication origins of a chromosome.
Identifier: GO:0000808
Synonyms: ORC; origin of replication recognition complex
Parent terms: is a protein-containing complex; part of chromosome
Child terms with annotated genes: nuclear origin of replication recognition complex (2)
